Organism: Homo sapiens
Source: Harmonizome dataset CTD Gene-Disease Associations
Set type: disease
Association: gene-disease associations by manual literature curation
Measurement: association by literature curation

Genes (1643):
SOD1, CYBB, ASIP, KIF1A, MAP3K5, RAC1, PTGS2, FN1, INS, IRS1, CAT, SIRT1, MT-ATP6, CPT1A, LEPR, NCF1, PON1, ZFP57, ADIPOQ, PPARG, POMC, NR1I3, NR1I2, CP, THBS2,
KIF5B, ADRB1, TNF, CASP3, TGFB1, BCL2, MAPK1, LEP, BAX, MAPK3, IL6, CDKN1A, IL1B, CYP3A4, TP53, HMOX1, ABCB1, CCND1, LDLR, ALB, FOS, IFNG, AKT1, SOD2, PPARA,
CCL2, MYC, RELA, GSK3B, GSR, IL10, IGF1, CYBA, NOS2, ICAM1, JUN, APP, FASN, CD36, CASP9, PCK1, SREBF1, VEGFA, AR, NFE2L2, EGR1, MMP2, PRL, HMGCR, CYCS,
NFKB1, CYP1A1, GPT, TH, FAS, ESR1, VCAM1, NFKBIA, CEBPB, GCLC, GSTM3, BCL2L1, ACHE, MMP9, AHR, GPX1, EDN1, BIRC5, NOS3, HSPD1, ABCA1, GADD45A, ABCG2, HNF4A, NR3C1,
MAPK8, NQO1, SCARB1, CCNB1, CYP1A2, CCNE1, CYP2E1, APOA1, IL5, CTNNB1, PDX1, TIMP1, DRD2, FASLG, CASP7, SERPINE1, BIK, IL4, ATP5F1B, PPARGC1A, BDNF, PRKCA, TRIB3, HSPB1, FSHB,
LHB, GAD1, AGT, NOX4, ACACA, CYP2B6, CXCL8, SPP1, GOT1, SLC2A4, CEBPA, BAK1, RAF1, SLC2A2, IGFBP3, LTF, MPO, TTR, LPL, CDH1, CCL5, DDIT3, ID2, CAV1, SLC22A2,
CCN2, MAPK9, CCNA2, GSTA2, PCNA, APOE, HIF1A, CASP8, UCP1, CDKN1C, VEGFC, CDKN1B, ACOX1, TK1, CYP3A5, MT1A, BRCA1, CD47, HSPA5, CREB1, IL1R1, CDK4, COL1A1, ABCC8, HSPA1A,
SNCA, SLC25A5, PIK3R1, FGF21, HSPA9, MKI67, CALR, EGFR, TF, ESR2, TOP2A, TNFRSF11B, G6PD, FABP4, UCP2, NRF1, RARA, GJA1, PARP1, SLC34A2, XDH, IL12B, TERT, DUSP6, IL2,
FABP1, TFRC, ERBIN, LITAF, SLC7A11, GPAM, CPT2, XIAP, ACADM, SHB, DLD, GSTA4, TFAM, ODC1, PHLDA1, UHRF1, CENPF, NR4A1, PPP1R15A, ROCK1, CDK1, EIF4EBP1, TNFSF10, SOD3, CKS1B,
GSTM1, PRDX2, ACTA2, MAP2K1, CTSB, HMGCS1, SP1, HSPA8, SREBF2, ACO2, ENO3, STAT3, GAPDH, ARG1, IL18, RGS2, CD44, EPHX1, ANPEP, CDKN3, CYP26A1, TLR4, ACE, TIMP2, PRKCB,
ALCAM, ACLY, INHA, SGMS1, APAF1, SQSTM1, ATF3, CLU, VIM, SCD, THBS1, PTX3, CYP7A1, CXCL12, ALDH2, WFDC2, SELENOP, FTH1, KCNH2, GFAP, NDUFS3, KEAP1, ASNS, SLC6A3, CYP2C9,
UBE2C, DNMT1, DUSP1, ABCC2, RRM1, ANXA1, MGST1, CDC42BPA, NPY, MAP2, SMAD7, BIRC3, POR, AQP1, RAB4A, HMGCS2, CYP19A1, GSTP1, GSTT1, IGF2R, CXCL2, BID, IKBKB, CRP, PDK4,
CCND2, NEUROG3, BANP, GNAI2, GADD45G, IRS2, G6PC1, MGMT, SERPINH1, ETFDH, INHBB, CAMK2A, UGT1A6, P2RX4, SULF1, TACC3, UCP3, TRIP13, H2AX, PDGFRB, MT-CO1, CYP2C19, CD14, BCL3, ABCB11,
RUNX2, GPD2, SCP2, MAOB, PKM, VLDLR, UNC5B, ANXA3, CXCL5, UNG, CDC20, TNFRSF10B, TNFRSF25, PPP2CB, ECI1, ADM, SLC15A1, UQCRC1, ADCY2, ALDH1A1, LIF, HMGB2, GCG, STAR, SYP,
SLC6A2, MDM2, G0S2, TXN, CCNA1, RACGAP1, CDC6, ALDOA, UQCRH, TIMM8B, NR1H3, AGER, CCNB2, MT2A, MT1F, ADRB2, GSTA1, EIF5, LTA, MCM6, SIRPA, CD8A, THRA, AURKA, SST,
INSIG1, GOT2, DRD1, MBP, PTPN6, MAOA, CYP17A1, FNTB, F2R, NRG1, ALAS1, AREG, SGK1, DRD4, CCN5, NGF, STC2, ADAMTS1, SOX9, CXCR4, GRB10, NTRK1, ARL4C, ENO1, CYP1B1,
AKT2, ACSL5, SLC18A2, THRB, JUNB, KRAS, CDC25A, KLF6, DCLK1, GNB1, DEPP1, SPAG5, CYP11A1, S100A9, ATF4, SULT1A1, NUF2, RAB27B, TP53I11, ABCC3, LDHB, IL1R2, ATM, PC, SDHB,
FLOT1, PKLR, GSTO1, HADH, NDC80, FGF2, GNRH1, CDC42, NCF2, VDAC1, ADAM17, ACADVL, PDGFB, PRKAA1, HRAS, SCD5, HSD17B4, DNAJB4, HSPA4, GLUL, RET, MCM5, LIPE, AIFM1, HSP90AA1,
TIMP3, S100A8, NTRK3, RB1, DLGAP5, GMNN, MGLL, ABCC1, GPX2, MCCC1, CKMT2, GRIK3, PGR, PNPLA2, MAP4, RHOA, OXCT1, KIF20A, ACACB, FGF9, CENPE, RTN4, COL6A3, HPCAL1, ANXA5,
ABCC4, APOB, CARTPT, TGM2, NPPB, ALKBH3, CAMTA2, PRDX1, CD80, ABCB9, ID1, ACSL1, DDX17, HNRNPDL, BTG1, ADORA2A, ETS2, WNT5A, IL2RA, RRM2, NASP, KDR, FEN1, SDHA, GSTM4,
TXNIP, AGXT2, PLIN4, CCND3, CDC23, CYP4B1, ARG2, RND3, IL1A, AFAP1, NDUFS2, SPATA20, MCM2, NAMPT, MSMO1, MIR7-3HG, COL3A1, ETFB, APLP2, SLC29A1, ATP5F1A, EDNRB, E2F8, IL1RN, GPX3,
GSTM2, HSPA1B, SRC, SLC22A1, GPC1, HNMT, NRP2, UBB, HIGD1A, DIO2, GGT1, RBP4, SLC39A7, CCL3, GPKOW, CCL11, ZFP36, GPX4, VDR, CFD, COL18A1, MYCN, INSR, PBK, CCNF,
AURKB, PTTG1, EXOSC4, HLA-DMA, NDUFV1, PDLIM1, ALK, HMGB1, SLC2A3, NFKB2, NEFM, PROC, NUPR1, TXNRD1, CASP4, REG4, CYP2D6, CXCL3, CALM3, VTN, PAK1, RGS17, MN1, NR4A2, PDIA3,
CDK2, RELB, OAT, PDK2, NPC2, E2F1, ALAD, SLC19A1, DAB1, TIMP4, PLAT, CYP2C8, IGFBP1, MAPK14, CROT, IVNS1ABP, NGFR, MAP3K1, NFKBIB, EGR2, OLFML3, HSD17B10, KIF15, KIF20B, ASPH,
PRMT1, GCNT3, RNF4, HSD17B2, STAT1, IGFBP5, PDGFA, SPARC, TPM3, HAL, CBS, RAP1GAP, EDNRA, CD70, ABCG1, HSPA2, DUSP5, PLK4, CA3, JUND, DDIT4, IGF1R, DKK1, RPS6, NPR3,
SNAP25, PSMC4, EEF2K, PKIB, PUS1, CHRNE, IFRD2, CCL20, GSTT2, KIT, ST6GAL1, MATN3, NINJ1, NFIL3, CLDN1, FOSL1, KIF4A, CENPM, NRN1, EEF1A1, AGTR1, HADHB, MYH10, FGF1, ATP2A2,
PLA2G4A, LDHA, HTR2C, S100B, PMP22, CSF1, PAM, CASP6, PRKCE, SGSM3, PDCD4, PSAT1, NPM1, MT3, ZNF264, PENK, RAD51, CA2, CASP1, CPE, NCAPG, ABCD3, PTGER2, ITGB1, IL13,
EBP, AHRR, PTK2, TXNDC17, FBXO2, TMEM38B, ANGPTL2, APEX1, ARPC2, STAT6, TFPI2, TPI1, CDKN2B, CXCL1, ITGA2, HIPK2, NDUFA7, CHGA, CARD8, NRAP, NCAM1, LONP2, LHX1, MLF2, TLR2,
GHR, TGFB3, GCK, BIRC2, KCNA5, SGK2, HSPA1L, ECE1, AMPD3, TPM4, MUC1, CRAT, NEFL, IER3, S100A6, CDCA8, CEBPG, MTOR, DTYMK, PRRC2A, ANGPTL4, NTRK2, PFKP, PHLDA2, KLHL24,
SPTAN1, ALDOB, ITGAM, SRXN1, PTGS1, KLF4, ELOVL6, GRINA, DAXX, CCR3, CYC1, YWHAE, SLCO2B1, GPD1, ORM1, NDUFB4, SLC16A11, SLC6A18, CDCA3, EGLN3, TRH, DECR1, KLK15, PDGFRA, HADHA,
B2M, CITED2, LSS, DNAJB9, ATP5PO, NDUFV2, TNS3, RPL14, NEK2, SLCO1B1, YWHAZ, SLC1A5, GCLM, PRDX6, HSP90B1, HPGD, NHERF4, TGIF1, BIN1, RUNX3, ALPL, SOCS3, SELE, ITGA5, PPP3CA,
PLA2G7, MGST3, FAAH, FIS1, ROBO4, MMP1, COL6A2, AGRN, ST3GAL1, SPTBN1, CRYAB, LCAT, CSF2, INHBA, DLG1, ACADS, MAP3K7, KIF23, ATP2B4, MOXD1, COPB2, ZSWIM6, DDX18, GDF15, XBP1,
MRPS17, RETN, MAD2L1, UTF1, BAD, IL12A, PLAUR, TAGLN, HPN, CCNC, FLT1, SLC16A1, IRAK2, PTPN1, AQP3, CASP12, FKBP5, LCN2, HGF, CCNO, CHGB, QPRT, PI4K2B, OPTN, ERO1A,
PAGE4, SERINC3, DMBT1, CDK5, CFL1, CHEK1, EREG, PYCARD, PSEN1, TNNT2, ACTB, SLCO1B3, LAMB1, NT5DC2, GRB14, H19, RBPMS, WAS, TFB1M, SLC30A2, SLC15A4, MAX, INPP4B, TMEM168, MPHOSPH10,
FBXO32, UGCG, WEE1, ENDOG, RAD23B, SLC25A10, ILK, VDAC2, SLC3A2, NTS, TJP1, CCL7, CITED4, ADIPOR1, AGPS, PPP5C, MPRIP, CCNT2, STX1A, FADS1, BNIP3L, PECAM1, SLC1A1, CEL, TP53INP1,
WSB1, CNN3, PPP1R10, PRNP, KLF5, MMP7, SPHK1, BDKRB2, CREBBP, MMP3, VHL, FLNA, PLS3, RAMP1, GFRA1, CRYZ, MED4, PPARD, CD9, CAPN2, BEX2, PDCD2, RFTN1, MATK, CIT,
CDK6, SMC4, SSTR2, GABBR2, CSRP3, CAMK4, IGFBP4, CYP8B1, ACAA2, ADRA1A, CPT1B, HBEGF, COL1A2, C3orf22, SKP2, NR4A3, EP300, FOSL2, CEBPD, ALPI, SLC38A1, CBX4, JUP, GEMIN4, ANGPT2,
ESPL1, CSDE1, SMC2, FMO2, TGFBR2, IL33R, HYDIN, DIRAS2, PLA2G12B, GLT1D1, PRKCD, HSPH1, XRCC3, GLO1, ANKRD1, TNFAIP2, CKS2, ACO1, IL17A, CD86, GRIN1, TACC2, TNFAIP3, TNFSF11, IDH3B,
NPTX1, BNIP2, CALM1, CHRNA4, P4HA1, USP2, IDH1, NUSAP1, PRSS8, F2, VAMP1, CHCHD10, MYBBP1A, FGF12, GALNT10, ECH1, MCRS1, PRDM16, PIN4, GATA5, SF3B5, HTR2A, TYMS, SERPINA3, PDK1,
HSD17B3, LMCD1, CD38, MAP2K6, CDKN2C, ANXA2, NOS1, OPA1, MTARC1, HDGF, ATP5MF, UROD, VIPR1, DAD1, TBXA2R, TFDP1, FBXO5, TCP1, POLA1, WIPI1, IL17RC, FST, ATP11AUN, KCNK12, NRG2,
SGCG, PHOX2A, FABP2, FOXA2, PTPRF, TRHDE, PIMREG, TRPM4, PRDM2, DEFB1, FABP5, MYH7, RXRA, TNFAIP6, LPAR1, CDT1, EFNB2, PPARGC1B, ANGPT1, FMO5, COMT, BCL2L11, LIMCH1, GALK1, CDC14B,
PPP1R2, PPP1R1A, ACVR1C, ACMSD, TOR3A, TFF2, SERPINB2, ABCG5, SLC11A2, ACADL, GRIN2C, PLK1, KCNG3, TMSB15A, NTNG2, CDK10, CRH, PYROXD2, BMAL1, COL5A1, PLK3, ITGA2B, APEH, MRPL12, KLF9,
HSF1, ABCA5, TSHZ1, RPL32, THRSP, PEA15, IGF2, PLK2, TPX2, NOL3, PPP2CA, GSTA3, GJA4, BZW1, DAG1, ANTXR1, POLD4, LYPLA1, TNFSF12, SSTR3, RHOBTB1, STIL, RELN, ICAM3, SV2A,
MXD1, NUCLEOLIN, INPP4A, RABEP1, FGB, SLC6A4, ENPP2, CKB, GSN, IL24, GRK3, APOD, AK4, PML, GLUD1, HTR6, GSTK1, ARAF, SHANK2, KNTC1, RBMS1, SLC2A1, ERCC1, FOXO1, TSC22D3,
PLOD2, EIF5A, RASD1, LPA, AGA, MPV17, MAP4K5, DDX27, PRKCI, USP47, SC5D, LIG1, MMP10, COX4I1, CHRM2, NDRG1, FTL, IFRD1, HRH1, ADIPOR2, PPIA, DGAT1, MDH1, UBA52, RAD54L,
SSR3, EXOSC2, ACTR3, ACOT7, TOPBP1, APCDD1L, SLC22A13, DHCR7, HOXA13, CLSTN2, ECT2, IFIT3, NDUFB7, UGT1A1, UGT2B17, LMNA, TFAP2C, KCNJ11, LY86, RPL5, NOP56, ACAT1, GSS, HSP90AB1, DUSP4,
SIAH2, DKK3, CSF2RB, ATP5F1E, HACL1, RPS6KA2, H4C16, ALS2, HES6, GFRA2, SLCO3A1, RSRP1, FZD9, PGK1, FBXO3, TMEM177, RUNDC3B, SH3BP4, ZEB1, IDI1, DNAJB1, GRIN2B, SLC6A13, ADAM9, MMUT,
FXYD5, NME4, NCAPD2, OXER1, TRIM60, ETS1, NES, CLDN4, DDX49, BCHE, CCNE2, ARHGAP45, MRPL23, SMURF1, RAB3C, PLA2G6, FANCG, MRPL16, MAPK11, RPL31, ASPM, CCPG1, BYSL, ATRX, KPNA2,
PRC1, AOX1, MAF, CTSL, LGMN, RASGRP1, RPL7, ETFA, PSMC6, POLA2, RPL10, BMP4, BMP2, CTSK, PON2, MVD, ACP5, SMIM3, SLC9A7, SART1, CENPS, MRPL4, FOXO3, ITGA3, RPA2,
NET1, ZEB2, CD74, ERRFI1, SQLE, ZFP82, ZNF143, PRXL2B, HMMR, TCF4, CST3, SLC1A3, PRKAR2B, AQP7, STK11, GK, SRSF5, MASP1, CSNK1D, PTMS, HOXA2, SLC6A20, NEDD8, DVL3, PDE8A,
SNRNP25, PARM1, QKI, INHBC, SAC3D1, RANBP2, MIF, IFI30, MT1H, H2BC21, MT-CO2, FBP1, KIF2C, PDIA4, PFKFB3, PRKCZ, SELP, RCOR2, NIP7, HCRTR1, DDX3Y, CSNK1G1, INSM1, HCFC1, ACTN1,
ANKRD37, DDB2, PIK3R3, DBN1, PPP2R1A, ATP5MC1, PCK2, TAC1, TRIM9, ZNF550, BRINP2, SGSH, COX5B, DCK, MRE11, KCNJ8, CCL1, MDH2, MAP3K6, CS, TOP1, MRPL18, FOXO4, TM6SF1, SMPX,
BET1L, PLAU, UGDH, MME, MT1X, NBN, TP73, BOK, ASPA, MAFF, XAGE2, ZNF285, TMPO, GJB2, GSTM5, ERBB3, ALDOC, TRAF6, AMOTL2, H2AZ1, F8, WNT2B, NDUFA2, SLC30A3, TIMM13,
GPNMB, PLPP3, GAS6, LAIR2, UBE4A, DLGAP2, RAB37, SCO1, S100Z, RSPRY1, STMN1, SPDL1, PHYH, EGLN1, AXIN2, PDLIM7, IRF9, KL, COL4A1, GATA3, SNRPN, RERG, BCL2L13, NUDC, REEP3,
ATP6V1C1, USPL1, MUM1, METRNL, HSD11B2, FECH, CDCA5, RFC4, NPHS1, SELENOW, SOX2, LAMA5, SESN2, INHBE, EGF, EPHX2, ARNT, CFI, LYZ, YWHAB, PAFAH1B1, RYR2, P4HB, GRN, PER2,
IFITM1, CSRP2, IFIT2, GINS2, CASP8AP2, GHRH, HSD3B7, GALNT7, CHST1, BUB1, MARCKS, QRFPR, TRMT44, CD226, MIXL1, KRT78, GLIS1, CDC26, TRIT1, LENG8, JAK2, TGFA, SLC7A2, AK2, SCNN1A,
GRIA4, FNDC4, DLST, RGS8, KLC1, GADD45B, SALL1, QDPR, CD302, KIF14, ATP2A3, SLC44A4, COL4A3, ATP5MG, NFATC1, CSNK1A1, NCAPH, MAP1B, SLC7A5, BRCA2, MAP2K2, TNFRSF1A, CALCA, ATP1B1, FABP3,
PTGES, GH1, SRD5A2, GTSE1, MT1G, TNS1, COQ8A, TMPRSS2, FOXN3, CD58, SEC14L1, NDUFA13, PIP4K2A, RASGRF1, GABPA, BUB1B, PEMT, RPS16, DAO, ACOT11, FAM221A, GRSF1, ZNF445, PFDN2, CSH2,
SF3A2, PCSK9, PRKAA2, FKBP1A, CDCA2, AHCY, PAICS, SRD5A1, FGG, DDC, SFRP2, PRIM1, ERCC4, CLIC4, CLK1, PAFAH1B3, GRM2, RETREG1, SEMA3B, VASN, ATP5F1C, PLCD1, ZMIZ1, LMNB2, TCF7,
SUCLA2, TIMM23, MCAM, BAG1, PSRC1, MX1, NUCB2, ATP1A1, CDHR1, ENTREP3, WWP2, CTSZ, EPHA4, KCNK2, DAZL, LRRC49, JAM2, TIE1, NPTX2, CYP4A11, TMEM59L, SF3A1, SCRIB, FXR1, RHBDD3,
FOXRED1, PCYT1A, MIS12, CLCF1, CRYAA, ILKAP, SMURF2, ATXN7L2, GCAT, PAPOLA, CAMK2B, CIDEA, PRSS23, MTTP, CHEK2, S100A4, TGFB2, EHHADH, GEM, TNFSF9, CSNK2A1, SLC39A8, INSIG2, ADD3, COL14A1,
TOMM40, CYP2R1, CDCA7L, ACAD9, NDUFB2, GPI, AIFM2, COX7A1, MC1R, LY6D, SEC62, HDAC1, NEFH, TSHB, NCOA1, BECN1, BHLHE40, FGFR4, DUSP10, MVP, HTRA1, PCSK7, FAM111B, UBE3C, NEUROD2,
ULBP2, PRRT1, COG8, CD72, BEND7, ARPC5L, WDR75, NDUFA8, MRPL34, NGRN, MTFP1, PLIN2, NDUFS4, ARPP19, LPP, KDM5B, CARD10, S1PR2, DBH, ID4, MFGE8, KRT17, ATF2, ATG101, RFC3,
NEDD4L, SERPINE2, SLC1A4, MGP, OCLN, GDPD3, COX8A, RFC2, CKAP4, CENPN, H2BC5, HEXA, OSBPL1A, SRF, GNAI3, SELENOM, CES1, ITPR1, TXN2, ALDH1A3, SLPI, BTG4, FXYD7, SLC2A13, EDF1,
ZC3H3, SEMA4B, AKR1B1, FCF1, FAM53B, RAB26, CTR9, TFF1, LGALS1, SLC10A1, CRABP1, NEUROD1, ST14, NOP58, FXYD2, TAX1BP3, MCF2L, KLF12, BMI1, GMPS, RPL6, SORD, ECHS1, XPA, LIFR,
FDPS, ABCG8, SLC40A1, POLE2, GHRL, EIF2AK3, MCM10, LRP5, CSTA, POLE, HMGN2, GPR137B, LHFPL6, POLR2A, PNPLA8, DECR2, BTG2, MAPT

Set: Diabetes Mellitus
Link: http://ctdbase.org/detail.go?type=disease&acc=MESH:D003920
